Gene set: PMC10888037__F8
Species: Homo sapiens
Database: Harmonizome dataset PFOCR Pathway Figure Associations 2024
Description: Schematic diagram showing the potential pathways which were more active in non-mucilage BS (Pathway Figure Optical Character Recognition, )
Study: PMC10888037
Link: https://pfocr.wikipathways.org/figures/PMC10888037__F8.html
Set type: pathway
Association: protein-pathway associations extracted from figures in published literature
Measurement: association by literature curation

Genes (13):
CS, DLD, DLST, FES, GPI, MCM2, MCM5, MCM6, OGDH, RFC2, RFC3, RFC5, SDHA
